brush border membrane
Homo sapiens, Harmonizome dataset GO Cellular Component Annotations 2025

The portion of the plasma membrane surrounding the brush border. (Gene Ontology, GO_0031526)

Link: http://amigo.geneontology.org/amigo/term/GO:0031526
Set type: cellular component
Association: gene-cellular component associations from curated gene annotations
Measurement: association by literature curation

Genes (41):
- ABCG2 (ATP binding cassette subfamily G member 2 (JR blood group))
- ACE2 (angiotensin converting enzyme 2)
- AQP8 (aquaporin 8)
- ATP6V0A4 (ATPase H+ transporting V0 subunit a4)
- B4GALT1 (beta-1,4-galactosyltransferase 1)
- CA4 (carbonic anhydrase 4)
- CD36 (CD36 molecule (CD36 blood group))
- CDHR2 (cadherin related family member 2)
- CDHR5 (cadherin related family member 5)
- CUBN (cubilin)
- CYBRD1 (cytochrome b reductase 1)
- GNA12 (G protein subunit alpha 12)
- GNA13 (G protein subunit alpha 13)
- ITLN1 (intelectin 1)
- LIMA1 (LIM domain and actin binding 1)
- LRP2 (LDL receptor related protein 2)
- MINDY4 (MINDY lysine 48 deubiquitinase 4)
- PDZK1 (PDZ domain containing 1)
- PEX19 (peroxisomal biogenesis factor 19)
- PLB1 (phospholipase B1)
- SHANK2 (SH3 and multiple ankyrin repeat domains 2)
- SLC11A2 (solute carrier family 11 member 2)
- SLC17A3 (solute carrier family 17 member 3)
- SLC17A4 (solute carrier family 17 member 4)
- SLC20A2 (solute carrier family 20 member 2)
- SLC22A12 (solute carrier family 22 member 12)
- SLC22A5 (solute carrier family 22 member 5)
- SLC26A4 (solute carrier family 26 member 4)
- SLC26A6 (solute carrier family 26 member 6)
- SLC28A1 (solute carrier family 28 member 1)
- SLC28A2 (solute carrier family 28 member 2)
- SLC28A3 (solute carrier family 28 member 3)
- SLC34A1 (solute carrier family 34 member 1)
- SLC34A2 (solute carrier family 34 member 2)
- SLC34A3 (solute carrier family 34 member 3)
- SLC3A1 (solute carrier family 3 member 1)
- SLC5A1 (solute carrier family 5 member 1)
- SLC6A19 (solute carrier family 6 member 19)
- SLC75A1 (solute carrier family 75 member 1)
- SLC7A9 (solute carrier family 7 member 9)
- SLC9A3 (solute carrier family 9 member A3)
